GO term: androgen biosynthetic process
Species: Macaca mulatta
Database: Gene Ontology annotations
Description: The chemical reactions and pathways resulting in the formation of androgens, C19 steroid hormones that can stimulate the development of male sexual characteristics.
Identifier: GO:0006702
Synonyms: androgen anabolism; androgen biosynthesis; androgen formation; androgen synthesis
Parent terms: is a androgen metabolic process; is a hormone biosynthetic process; is a steroid hormone biosynthetic process
Aspect: biological process
Evidence codes: IBA biological aspect of ancestor; IEA electronic annotation; ISS sequence or structural similarity

Genes annotated directly (4):
- HSD17B2 (hydroxysteroid 17-beta dehydrogenase 2): involved in, IBA
- MED1 (mediator complex subunit 1): involved in, IEA; ISS
- SRD5A1 (steroid 5 alpha-reductase 1): involved in, IBA
- SRD5A2 (steroid 5 alpha-reductase 2): involved in, IBA

Genes annotated directly: involved in, IEA (5):
- CYP17A1 (cytochrome P450 family 17 subfamily A member 1)
- HSD17B12 (hydroxysteroid 17-beta dehydrogenase 12)
- HSD3B1 (hydroxy-delta-5-steroid dehydrogenase, 3 beta- and steroid delta-isomerase 1)
- HSD3B2 (hydroxy-delta-5-steroid dehydrogenase, 3 beta- and steroid delta-isomerase 2)
- HSD17B3 (hydroxysteroid 17-beta dehydrogenase 3)
